regulation of regulated secretory pathway
Homo sapiens, Harmonizome dataset GO Biological Process Annotations 2025

Any process that modulates the frequency, rate or extent of regulated secretory pathway. (Gene Ontology, GO_1903305)

Link: http://amigo.geneontology.org/amigo/term/GO:1903305
Set type: biological process
Association: gene-biological process associations from curated gene annotations
Measurement: association by literature curation

Genes (33):
RIMS2, RAB3D, VPS18, SYT8, DOC2A, SYT6, RIMS4, SYT7, SYT4, SYT9, SYT17, SYN1, SYT1, SYT13, SYT5, SYT2, SYT12, PREPL, RAB5A, SYT15B, UNC13D, SYT3, RAB3A, TRPV6, LRRK2,
SYT15, RAB27A, RAB15, SEPTIN5, DTNBP1, RIMS1, SYT10, RIMS3
